Scalopus aquaticus: curated Gene Ontology annotations
Source: UniProt-GOA
Evidence codes: ISS sequence or structural similarity

mitochondrial inner membrane (cellular component, GO:0005743)
- MT-CYB (Cytochrome b): located in, ISS
